# tubulin complex

Organism: Homo sapiens
Source: Gene Ontology annotations
Aspect: cellular component
Evidence codes: IDA direct assay

A heterodimer of tubulins alpha and beta that constitutes the protomer for microtubule assembly.

Genes annotated directly (1):
- MAPT (microtubule associated protein tau): part of, IDA PMID:8642405

Identifier: GO:0045298
Parent terms: is a protein-containing complex; part of cytoskeleton
